Entorhinal area, medial part, dorsal zone, layer 5
Mus musculus (genes given as human orthologs), Harmonizome dataset Allen Brain Atlas Adult Mouse Brain Tissue Gene Expression Profiles

Set type: tissue
Association: gene-tissue associations by differential expression of gene across tissues
Measurement: gene expression by in situ hybridization

High expression (578):
STAG1, ACOT1, TRPV6, PIGW, CDH2, COBLL1, NLRP6, CADM1, PPP1R3B, UBE2I, ZAN, SLC8A1, DSC3, EZH2, GINS3, TMEM255B, DPPA2, ROGDI, PRLHR, ZNF593, ST3GAL1, NKAP, CPE, IRX6, BMAL2,
CD44, MRPL57, CDRT4, MDP1, CDC25B, SAMD7, IL1RAPL2, RGS18, ACTR1B, CPT1C, METRNL, XPOT, AP3B2, GEMIN8, ONECUT2, ERAP1, MUCL3, RXRB, ATP10A, PGGT1B, GNPDA1, PCDHB12, ABCA8, ILF2, PPP4R3B,
RPH3AL, TOPORS, TRPS1, ABCA6, AFG3L2, MINDY2, KLF5, PINX1, GAPDHS, ARL11, TCEAL5, TENM4, MDFIC, CTSG, C1orf116, FBF1, PDE4A, RSPO2, VMO1, MZB1, ZFP64, GPR61, MACROD2, LRRC56, ZC3H14,
NUP62, HSD17B6, COA5, SLC35F1, CDH20, PRKRIP1, NXNL1, DIO3, GMPR2, ENOPH1, PODNL1, TEX264, CSF3R, NDEL1, PLCH1, ARSB, TRIB2, FGF2, ALK, BRD9, PXDN, SNX5, LMBRD1, EDAR, GRM2,
GALNT18, MRPL55, NACC1, B3GNT4, DPCD, NUDCD3, NUB1, SIKE1, UBE2Q1, PGAM5, HOXB3, RXFP1, ANXA7, SLC25A44, TMEM44, BNIP1, MRPL37, CCDC148, SNCB, MACO1, FERD3L, MDGA2, TBCE, SLC25A36, EXOC3L1,
UBIAD1, GMIP, TSLP, PTH2R, LHX2, COL5A1, PXMP2, EPHA5, KIF23, CREB3, LPCAT3, LUC7L3, ARHGEF7, TAF9, POLA2, CNEP1R1, SOX21, CBLN4, FEM1A, GRP, TEX10, HTR1A, FETUB, SNRNP27, CENPT,
FLJ22184, GXYLT2, MCM7, EIF2AK4, PTPRN2, ZNF236, SFRP5, MED24, SKAP2, SLC10A7, OXR1, WDSUB1, TIPE3, ENY2, TNPO3, PRG2, OS9, PTCRA, CEP55, CARS1, TMEM138, EXOSC6, UNCX, ADGRG2, CHRD,
SEPHS2, CPS1, YME1L1, SIGLEC10, PBX2, SLC26A4, AGBL4, PUM1, JPH4, DNM1L, BCL2L2, HIGD2A, TNNT3, BRINP3, SATB1, NEURL1B, RTF2, FSTL3, EPHA3, SH3BP1, SOBP, RNFT2, PTPRK, TMEM256, CKAP2,
PLA2G15, GORASP1, WFDC8, IDH3A, LARS1, USP10, HCAR1, NECAB1, SYNGR1, TMC6, CNTNAP3, TFPT, DGLUCY, GOSR1, ANGPT1, HP1BP3, PASK, OOEP, CAMKMT, GPD2, KHDRBS2, DCC, SPTBN4, ZAR1, MAN2B1,
CXCR4, SINHCAF, DIS3L2, CD8A, AFDN, ZP2, ADGRA2, PSD3, IREB2, LHFPL1, GTF2F1, MRPL50, SPG11, NLGN2, TMEM38A, PTX3, THRA, RCE1, MSH4, TCF4, ZNF560, SLC35A1, C6orf141, HMCES, RBFA,
ARF1, FYB2, ZNF366, CNTD1, C9orf43, HS6ST3, ZNF648, RBM15B, ADGRA3, PRPF38A, GSG1L, SLC25A16, CTPS2, CMBL, USH1C, NOTUM, RETREG3, KIFAP3, IFT22, OXGR1, SEC14L3, TEX13A, BMP3, LLGL2, PCF11,
EIF3H, WFS1, LARP1, POU2AF3, SERPINI1, NRP1, RDH10, CEP170B, RAI14, TLE4, ASGR1, SSBP2, DENND4A, SCN2A, WFDC1, TMEM100, DOK5, GAL3ST3, LPAR3, TMEM167B, A1CF, PLXDC2, MEGF8, HOXD1, ZKSCAN8,
SLC25A21, SFXN3, MAMSTR, FANCD2, NEK8, VAMP4, BCLAF1, PRPH, LACTB, MTBP, CAMK1, NAA20, RNF185, TERF2, KIF15, ZBTB38, ORC6, FBXL6, SLC4A10, ACIN1, RASAL1, ZDHHC5, RARG, PCK2, L3MBTL3,
ZNF317, SLC30A7, NPL, COX4I2, YKT6, HSD3B1, MTFP1, FBXL3, RAB38, RPUSD1, RIOK3, LIM2, SPRY1, CTDSP2, CHMP1A, CHCT1, C1QTNF7, NEIL3, PGM2, CCN3, RYR2, NOAZFP, FBXL21P, RNF167, GPR161,
SPRR1A, ANAPC16, CHST9, ARL8A, PSMD2, UBXN2B, FBXW7, SUGCT, OR11L1, PRSS16, SLC52A2, LTF, MRPL40, ADCK1, HHIPL2, TP53I11, DCHS1, MVP, IFT172, CPA6, RMDN1, ZC3H12B, CASP7, CPXCR1, ENTPD8,
PARM1, FNDC3A, LMBRD2, ZDHHC21, MPV17, CFAP53, RITA1, SSTR1, RBM26, UIMC1, CHEK1, FAM241B, SELENOO, CRACR2A, NFU1, IFT38, SLC2A10, ADGRE1, ROR1, MYCT1, C5, ZNF395, NUCKS1, DDX25, OTOL1,
ZNF729, COMMD4, NCALD, IL12A, UTS2R, SLC17A5, THOC3, SERTM1, ARID4B, CCDC169, ANKRD17, DBT, DDX54, TMEM50A, IGSF6, MEI1, ATG10, SLC2A9, SELENOT, RGS3, NFIX, CYP8B1, PPP2CB, TEX38, CHRNA5,
SCNN1A, MACC1, PRKD2, CCNY, OSBPL10, DTL, IP6K1, FGR, PABPC5, YJU2, TPK1, STK38, CSRNP2, TUT7, MTMR9, C12orf57, PODN, TMEM247, DHDH, SNAPC5, MYO5A, GABRA5, GNG12, IPO11, RIPOR2,
KLK7, SLC1A2, SBDS, FANCG, TGFBRAP1, BCHE, SPATA19, ASB5, TAFA2, DBNDD2, RAB26, EXPH5, FBLN2, MED30, NTAN1, KHDRBS3, HHEX, EFNA2, CBLN3, GARIN5A, HOOK2, TRPC5, TVP23B, CCN2, OCRL,
MAP3K21, VTA1, CBX3, PACRG, SEC22A, IL31RA, MPDU1, SLTM, YBX3, SLC6A7, BARX2, EPB42, PRKCZ, AP1M2, GPI, HOXA7, EXTL1, DLG1, L2HGDH, ASAP1, RNASE12, LIMA1, CD2BP2, ARMCX1, ARFGAP3,
RNF207, WARS2, HEBP1, PARD6A, SRP14, CNTROB, SIRT3, PACSIN1, PTRH2, PALMD, NSG2, ADCY8, ANKRD33B, TMEM245, TRIM23, CLEC4F, COL23A1, ADNP2, TBC1D24, NAA15, RP9, DYNLL1, MAPK8, G3BP2, PRR3,
PIM2, TRAPPC3L, FGF6, GAL3ST4, RAB28, NEUROD6, MICU2, C11orf58, TSPAN13, LRRTM1, IGFBP1, RCSD1, EIF2B4, NKAIN2, FXYD5, CEACAM1, CPNE6, NR4A2, SPATC1, ZC3H7B, SLITRK1, HSH2D, SEC16A, DPY30, HNRNPK,
TENT4A, RCOR1, RIPPLY2, TSNAXIP1, CUL9, TRAPPC6B, CNGA2, DCAF7, TMEFF1, ZNF580, RAP2A, RGL1, XPO7, POLR1B, OGFOD1, MRPS31, MTHFS, LOC102723545, SDR16C5, WDR33, SOWAHD, NXPH3, MYADM, ZER1, SHTN1,
SGCD, MIOS, C8orf34

Low expression (582):
NRIP2, OR2B11, LRP2BP, MUSK, ITPKB, RRM2B, CD14, PKN2, TXNDC8, CHRNA3, ITGAV, FRS3, SLC30A10, EN1, DCLRE1B, PARN, SRD5A2, JAK3, PTX4, UPK1B, NOG, GPR183, MESD, CCL11, RAG2,
HGS, ZNF205, PSMG2, GSTCD, OR2AG1, BMX, SPTSSA, SHLD1, UBE2O, PLD5, OR6S1, WDFY4, ELOF1, RUSF1, TMC7, UBE2T, GML, H1-3, PLCE1, MMEL1, PM20D2, STAG2, SLC25A34, TJP3, PAPPA2,
FAM209B, CACNA1C, PRDX5, LRRC3C, LMAN2L, HACL1, CLEC10A, DAZAP2, CDR2, TDRD1, EZR, ZSWIM5, TMEM196, IQCJ, FAM228A, ATP11C, ISL2, TBX2, TM9SF4, FTMT, TSPAN7, RASL11A, PPY, UPK3BL1, MYH10,
PAX2, NHLRC2, UPK3B, PPM1N, DIAPH3, OR6F1, ZNF726, SUFU, SPAG7, ACTR5, SALL4, PADI2, SCN10A, PPP1R27, SNORC, DDX52, PPP2R2C, INPP5B, CTNNAL1, KCNH2, TCHP, SREBF1, PDCD2L, NPEPL1, ZPBP,
USP6NL, NANOS1, CHPF, PLAAT1, ARHGAP36, MRPL1, NPHS1, CPSF2, C14orf119, TRIM26, UGT1A4, FHIP2A, CCDC110, KRTDAP, KANK3, ANKFN1, LCN9, ADHFE1, SCG2, DNAH1, ATRAID, UQCRC2, TMEM250, UTS2, CAPN5,
MTOR, RSPO1, KRT36, GPX2, MSL1, REG1B, C17orf67, TRMU, EIF4G1, PPP1R3F, PKNOX1, THNSL1, KLF1, F11, TEDC1, HADHA, OR7A17, C11orf65, TAFA4, DERL3, EFHC2, ZC3H11D, TBC1D8B, CLEC4M, PPP4R1,
LONP2, POSTN, MYOM2, ARHGEF1, ZBTB12, TATDN3, HEPACAM2, NFATC1, SURF4, MARCHF8, SHLD2, MYO18A, PRCC, PHACTR3, SNRNP48, ZFHX4, MIEF2, DNAI2, PTTG1IP, PITX1, LINGO4, DYNC1H1, ZNF558, CHORDC1, RIT1,
CAT, SAT1, FCGR2A, OR10C1, DNM3, PLIN3, SLC35A3, PIK3CG, FAM78B, TLL2, SNAPC4, CDKN3, PELP1, CCDC47, C1orf174, SPATA20, CRYGD, PARP12, CIB3, C6orf163, LY75, TAS1R3, FABP4, GUCD1, PDE7A,
EVA1A, LRRC20, LRRC61, ERICH1, TJP1, TMOD1, LMOD2, C6orf120, TRNT1, IER3IP1, TKT, TIFA, TLK2, CFAP161, RASSF8, NUP93, EPAS1, IGF2R, UVSSA, BMF, PDHB, CHD4, OTOP3, COA8, TMF1,
PENK, SNUPN, OASL, TMEM67, LIPT2, GREB1, KIZ, BPNT2, ANTKMT, PRDX4, RAB13, TEX46, IFNGR1, HPN, MRPL19, FKBP9, NFATC2, HPSE2, NIPA2, DRAXIN, CDIN1, CYP3A7, SLC2A1, SLC5A9, SOX15,
PLIN4, GEMIN6, AP1AR, RASSF9, CD248, RBM5, ZBTB7B, GMNN, AKAP12, A3GALT2, TEX36, CCDC38, TMX3, RAD51B, DHRS13, MOSMO, RIN2, KLF15, SPATC1L, EMC8, PLBD2, ZSCAN5B, NOXRED1, SHOX2, RILP,
ACRV1, TOM1L2, ENKUR, TEX56P, ADAD2, SRPK3, CENPP, SLC38A10, TAS2R16, PLEKHH2, ISCU, PNP, MTUS2, UBR3, ANKDD1B, SCAPER, GTF2IRD1, CEBPG, OR52B4, ZFHX3, C16orf54, POC1B, OR13G1, MECOM, RIC8B,
CASR, TMEM26, PRPSAP2, FZD1, GGH, SPESP1, TRAPPC11, USP27X, STOML2, GLP1R, RTL8C, LAMP2, KYAT1, GOLGB1, TMEM258, CFAP126, RGCC, PXYLP1, HDDC2, EYA3, PRLR, PLOD1, SENP5, MKNK1, CCT8L2,
TM7SF2, C6orf118, CFH, FAM234B, EPHX3, PRDM4, NCOA4, KIAA2013, TPRG1L, DCP1B, ZFP30, S100A3, ARL6IP6, PCSK6, ZSCAN12, BICRA, BANK1, TM2D2, KCNE3, RNF7, HERPUD1, BPGM, DNAJC5B, JAM2, B4GALNT2,
SMG9, NINJ2, GLB1L, MRAP2, INKA1, ODAD1, FGF8, TMEM47, BOLL, KLK6, ANO10, MRPS15, COL11A2, GP2, CEP164, TMCO1, SIGLEC8, ENPP4, PTGDR2, ALPK3, CNTRL, MAB21L4, SLC25A25, VCL, BBC3,
ANKRD23, RACK1, BARX1, TBK1, PAPSS1, PUF60, PRPF38B, LRCH4, OSTM1, GNG7, RPL24, ODR4, NUP210L, UBE2V1, HADHB, CPSF1, MKRN3, STEAP2, TMBIM1, ITFG2, SCRN2, TPCN2, MSI1, FAM169A, FAM221B,
TRIP6, DDRGK1, SNX4, ITM2A, PIK3R4, TEDDM1, HAPLN2, RRAD, TPPP2, RAB8A, HAUS1, SEC24C, SLC1A7, RDH16, OR51T1, TSR2, MXRA8, TMEM52, ARRDC5, KCNA7, ARHGAP21, PPIG, ODAM, UCK2, SLC25A13,
ITGAM, VWA8, DYNLT2B, SLC15A5, TNS2, ADGB, CLMP, SHCBP1, ACADM, CSDC2, SLC7A6, EMC10, NAV1, RASSF6, LIPH, GMEB2, RAD9A, PLP2, PHACTR4, UFC1, PFDN5, SKIDA1, ZNF385A, SBK3, LPIN1,
UBE2Z, LIPF, ADAMTSL3, ZNF444, HOXC8, SCNM1, LYRM4, STX2, NSUN7, LMF1, MSANTD3, BPIFA1, PGLYRP2, SSC5D, MAPKBP1, COX19, CRELD2, FBXO24, GIMAP1-GIMAP5, RAB11A, TCF7L1, FGGY, TMEM204, AJUBA, COTL1,
CACUL1, ST6GALNAC2, CYP2R1, CCNDBP1, NLRP12, MED28, ENTPD2, ANGPTL4, AKNA, CLEC14A, B3GNT2, MOK, KCTD20, PDYN, ZP3, ZSWIM9, SLC16A8, MAEL, KLF7, DGUOK, RTP1, PFKFB3, SMARCC2, TMEM260, RNF216,
MARK4, KIF17, MAPK15, GOLPH3L, PDCD1, PNN, ABHD4, HAS2, CLDN12, TAFA5, GABRG1, TCAF2, SKP1, DGKZ, CASQ2, SRP72, SSRP1, PEX13, SMURF2, LGI3, CGAS, ARMCX6, ERG, VMP1, ADAMTSL4,
H3C8, INPP5A, RGMB, ASF1A, ITGAX, PPP1CA, CER1, CDCA4, SLC6A19, TIRAP, TTLL12, TMEM231, TBXA2R, CXCL3, KCNK16, PON3, AWAT2, PIERCE1, FAM184A, MYRFL, ITGA9, FGF18, ATP1B3, PGK1, SPPL2C,
SMPX, GPATCH11, HEPHL1, RANBP6, ZNF35, FAM3B, CDCA8, GLYAT, NHERF1, PRDM9, DDX19B, CASP8, TRIP4, PTBP2, ABCD3, DNMT3B, RHOC, SCRT2, KIF13A, HNRNPR, TXN2, TNIP3, KRT31, MPHOSPH10, SWSAP1,
GALNTL5, CCDC185, NSD2, TRPM3, CA8, TOB2, RTRAF
